# SP1 (Sp1 transcription factor) (part 4 of 9)

Organism: Homo sapiens
Source: GTRD 20.06
Method: at least one ChIP-seq meta-cluster of the factor in the promoter, -1000 to +100 bp from the transcription start site

Bound genes, continued:
PTPRR LOC124900275 ALG1L1P OAF AC053503.4 LINC02831 ENSG00000260932 RPS27A F13B CCDC197 AC110285.5 ALKBH4 BHLHA9 RAB3A ENSA AL356859.1 TEKT4P2 ABCC13 QDPR LOC102723413 ENSG00000274396 LINC01191 ENSG00000225216 SERBP1 IGDCC3
TMED7-TICAM2 TMEM163 DOCK4 NDUFAF7 CD320 ENSG00000234713 SNHG17 MIR301B PRKN DENND1A AC092468.1 CAMLG SMOX ABR ENSG00000267002 GDPD2 ENSG00000231655 ENSG00000253213 ISCU EMP3 B4GALNT4 LOC105371430 ENSG00000258941 MIR122HG PRRX2
RPL36P12 AC008569.1 H3C7 AL161772.1 SH3RF1 FLJ13224 ZFYVE27 ZNF844 PLA2G12B RETREG3 AL390866.1 CCM2 MEF2C AC024560.1 C7orf57 CBX2 GPR27 ENSG00000257488 AC006483.2 MIRLET7I RBM44 ZNF205 SCRN1 FAP PREX1
ZNF544 RNF13 ENSG00000243280 RPE ZC3H15 ARHGEF2-AS2 ENSG00000267764 ANKRD11 XBP1 ENSG00000237687 ENSG00000226986 SLC25A13 ENSG00000111780 ABITRAM ENSG00000265099 RNA5SP327 ZFYVE16 TUBB3 TMEM132C AC009686.2 ENSG00000247381 BCL3 DR1 SHPRH ID2
FRZB ERLEC1 PNN-AS1 ZNF512 LMNTD2-AS1 TAGAP-AS1 CLDN6 C20orf204 ATF5 NR2F2 RADIL AL358473.1 ZNF492 ATP13A2 MFAP2 VPS9D1-AS1 HOXA9 ALG5 ENSG00000267125 DIO2 KRTCAP3 KPNA5 ENSG00000231467 ENSG00000228252 SRRM3
RPL10AP1 AC009852.1 SCAP RNU6-126P MRTFA IRAK1BP1 USP27X-DT AGPAT5 UBE3A SELENON SERTAD2 IRGM GPR156 ENO1-AS1 GOLGA8CP TBC1D10A ENSG00000243085 HAUS6 TCEAL1 C1orf87 MTHFR CENPT CHEK2 CLN8 ENSG00000254547
ENSG00000219926 ENSG00000272921 FN3K INMT ENSG00000276019 ESPNL HAR1B DNAH8 DPH1 DOCK7 IQCH-AS1 ENSG00000225675 IRAK3 AKAP8L ENSG00000271099 ENSG00000239602 TMC1 TBX1 EFCAB5 MARVELD3 ENSG00000267706 RRS1 TIRAP-AS1 ENSG00000227036 TAFAZZIN
TMCC1-DT ENSG00000226790 SLC2A1 ENSG00000283294 CD7 RABIF CKLF RBP4 THUMPD3-AS1 AC009487.3 SREK1IP1 GK EPS15 MRPS14 ATP6V1G1 KCNS1 LINC02889 BAHCC1 AGPAT4 AC106028.4 AP1B1 ENSG00000233825 SYNJ1 AAK1 ZNF572
DENND6A-DT KCNMA1 ENSG00000260870 MIR6835 NOM1 FXYD6-FXYD2 LOC105373100 ELOVL1 LINC02210-CRHR1 COX7A2L ENSG00000188185 HDAC6 PROM1 CORO2B CCDC87 EML2-AS1 OLR1 PRKACA AF124730.1 PHLDB1 SLC26A11 XPA AKR1C2 BDKRB1 ENSG00000272438
HERC4 ANKS3 ENSG00000234336 ENSG00000230658 MED23 GBA3 LOC124900322 RPRD1A LINC00917 LINC02118 XYLT2 PAQR5-DT OGFR TRBJ2-2P CYP21A1P BLTP3B-DT DRGX PART1 RILP RAB30-DT ENSG00000250938 NKILA CREB3L2 AL358215.1 LGALS1
ENSG00000262147 HNRNPD RPL23AP79 LTA AC012363.1 HDAC8 RAB24 AL772202.1 ENSG00000277694 MAFB CPT1B CLIC1 CACNA1B ZNF484 KHNYN MZB1 DTWD1 ZDHHC20 LRRC37B PUM3 SAA2-SAA4 GTF2IRD2B MTG2 AP003306.2 ANKRD23
ENSG00000250424 HSF5 ENSG00000281641 CHRNB2 SMG5 AC093732.2 C4orf36 PICK1 GSS PTTG1IP2 MZT2B BLM KRT72 MIR5695 LINC01484 RAD21 AC099687.1 LINC03100 TREX2 PRR15 LINC02594 AC092953.2 ENSG00000214369 KCTD20 WNT11
GABRD ZDHHC18 SNORD26 SCD GALNT9 PLVAP ENSG00000242136 CEP20 ZFHX3 DENND4C SLC5A3 SAP30BP-AS1 TMEM126B MIR548AL ENSG00000249623 ENSG00000266824 LINC01056 ARID5B GTF2IP12 SH2D2A ZNF438 LOC124900202 ENSG00000276431 AL158071.5 ENSG00000278324
ILDR1 CCNL1 ITFG2 ZNF214 ARHGEF9 FNDC5 RN7SL160P ADARB2 ZZZ3 MAT1A AC006435.3 TMIE AC022034.4 VPS4A SLCO5A1 KCTD13 ENSG00000273184 ENSG00000249494 S100A6 ENSG00000255819 VGLL2 TMEM114 NOPCHAP1 AC027243.1 AL139124.1
AC084871.1 NUB1 AC020934.2 FBXL9P CCDC86 LPL MIR4507 ZSCAN25 GPCPD1 ENSG00000179362 CCDC122 DDX1 CASKIN1 APCDD1 ENSG00000230438 RSAD2 AC098614.1 RPS15AP29 RIMS2 CDKL5 ZNF318 DNAJC2 AC097381.2 OOEP-AS1 SDCBPP1
SORBS2-AS1 ENSG00000280671 PRP4K PCDH8 ENSG00000159216 COX19 AC008897.3 PARVB TLN1 MIR8083 ENSG00000228327 C12orf75-AS1 KCNH2 ABCC2 TRGV2 ZBTB33 CSRP1 ENSG00000248351 NPIPB8 FHOD1 ENSG00000230240 CWF19L1 PFDN5 MVB12A TFPT
RHOXF1P2 RUFY3 ZP3 NDFIP2-AS1 BNIP3 ENSG00000258666 FLI1 CCDC92 FUT1 EXPH5 SENP3 PAIP2B PSKH1 TMEM198 SCUBE3 ENSG00000205976 NUP85 PGLS-DT PRR27 WWTR1-AS1 ENSG00000229162 E2F7 GSR THTPA TNRC6B
MTCL3 ENSG00000268975 ZNF56P OLIG2 HADH CCDC102B AC027682.4 MIR185 COX8C LINC00922 AC009102.1 ENSG00000251550 SESTD1 INTS7 LINC01895 KLHL7 AC004771.3 BSPRY SEMA3A PIK3CD TRAPPC9 SIGIRR GPR78 RSBN1L AHSA2P
ENSG00000235237 AC009133.4 MARK2P19 SELENOO APH1B DGUOK ENSG00000176700 ANKRD13B SH3BP1 PAAF1 ATP2B4 MINDY3 LGALS8-AS1 MIR370 BX284668.6 INCENP MT-TT SNORD114-29 CFAP300 ENSG00000244932 MCU TMEM109 GAN ENSG00000227487 MIR5683
AC018529.1 AMIGO1 TBC1D3JP SETD9 LINC02202 PDZRN3 AC023300.1 ENSG00000261215 ZNF821 MRPS7 RPS21P5 KCNIP2-AS1 ENSG00000198211 CCDC142 POR THAP11 COL26A1 TMEM131L CCER2 AL592402.1 ENSG00000254842 LINC02609 WASHC2A IL12B EP400
PYGO1 PDGFB SETX SPOUT1 LOC124903422 ATP5MFP1 HMGB3P4 DVL2 SSPOP ERVK3-1 DHX36 C8orf74 GALNT17 BANF1 AC010205.1 ENSG00000235522 AL031587.4 KIF6 ANAPC11 PLA2G1B MAGEB2 GNAI3 ENSG00000237716 LHX4 LINC02611
MIR100HG CNTFR VPS11 TM4SF5 SV2B CCDC82 NAXD HNRNPL ADAM19 R3HCC1 TNKS2-DT ENSG00000253917 FADS3 RNF139 RPA2 TGIF2 S100A16 AZGP1P1 RN7SKP127 LIN9 ENSG00000228242 RANBP1 KMT2A NAP1L2 FKBP15
GALNT3 LURAP1L-AS1 KCTD16 PPP2R5CP HMBS TUBA4A RN7SL692P MIR129-2 HAGH DIPK2A AC009086.2 ENSG00000265136 ENSG00000213172 TNFRSF14 ENSG00000232553 JMJD4P1 LINC01270 ENSG00000170919 MRPL55 ERAP2 MAP1S IGHJ2 ENSG00000238110 ENSG00000232927 APOL3
ENSG00000283155 ENSG00000204121 SRCAP RBM46 WDR87BP CNIH3 LRRC8D HECW2 DEPDC1 ALDH2 FAM215A RNU6-714P ERP29 KASH5 KCTD17 AC005726.2 GANAB FASTKD1 TBC1D23 FBXO44 LOC124900212 ENSG00000223349 LSMEM2 HACE1 LATS2
LOC124903667 PTPN4 PLEKHM1P1 AASDH ENSG00000273189 AC022182.1 ZFPL1 GRM4 AK5 RN7SL454P KDM4D CRISP2 PHETA1 RNU6-323P SLC6A14 RN7SK SAXO3 LOC105371062 NEMP2-DT SPECC1 AC103724.3 ENSG00000227110 DNAJC16 CD8B2 MIR6089
DMRT1 ATP5PD AC106875.2 MIR6794 MIR6754 BORCS7 PRRG3 H6PD MTERF3 ENSG00000246877 ACAN TMEM168 PSD2 AC129510.1 ERBB4 LINC02125 LBX1 KANSL1L UBE2V1P4 FNBP1L SSR4P1 HTRA1 CCDC59 MROCKI SNORD114-22
SLC38A12 LHX2 ENSG00000282502 MGAT4B ENSG00000234036 ENSG00000245385 CCAR1 SPRYD3 PPP2R2D NDUFV2-AS1 ENSG00000244879 METAP1 ENSG00000250343 HEATR5A-DT UGCG TAT WTIP ZNF107 SYNGAP1 ALOX12B RAPGEF2 AL512604.3 PPIA BTN3A2 LACC1
DNAH1 SULF2 ZNF674 BRWD1P3 PNRC2 AC099684.3 SYPL1 SCMH1-DT RNU4-15P AC131235.3 MCCC2 ENSG00000224943 NYAP1 ZDHHC1 ZNF141 CUL7 C6orf136 LOC101927572 POPDC1 TNFRSF10B-AS1 ZRANB1 GLRX ENSG00000230914 OSBPL7 LINC01562
LINC02837 FOXE1 TP53AIP1 ENSG00000231514 LGALS12 AC073912.2 ENSG00000240063 NFS1 SPECC1L LMOD1 HPCAL4 LINC00898 ENSG00000270889 IAH1 HSPA2-AS1 UPK1A BTNL9 DRAM2 LINC02372 RBM22 GBP2 KHDC1-AS1 AC092119.3 C8orf88 DHH-AS1
ENSG00000279905 PTPN23-DT AL135960.1 GLDC KLHL6 XRCC2 PMF1 RPL7AP4 PPP3CB DUOX2 MEN1 RNA5SP358 SRPRA GEMIN7 SEC16A FAM53A ENSG00000256982 SATB1 ENSG00000231802 PTMA CERS2 GEMIN8 TASP1 LARP6 ATP8B4
PTPRT-DT ENSG00000239985 MLC1 CCKBR ADSS1 SCFD1 SKOR1 AIP AC245041.2 MIR6509 ENSG00000239969 TTC7A ELAVL4-AS1 RNF17 IER2 C5orf47 CNOT2 DBT CDH13-AS2 PROCA1 GNAS-AS1 HK1 TMEM47 ENSG00000255292 GRK5
KANSL3 CEP78 WBP2 RPS20 ENSG00000216687 SNHG12 SULT1A1 ZNF491 ADAM10 PLD4 RAN COL7A1 ENSG00000269242 GBE1 LIN28B-AS1 MIR4292 ENSG00000254481 AC005696.1 DDX46 CBX1 AC027045.2 SETD2 XPR1 LOC101929536 MIR3137
ZNF133 ENSG00000261197 AC073389.3 ANKRD20A5P ABHD1 CD79B EHMT1 CREB3L3 ZNF644 ENSG00000283525 AP001172.2 PSPH COMMD4 AKAP9 ENSG00000223768 CDH22 KLF11 ENSG00000278400 BEND4 SPAG5 ENSG00000275210 UPF1 AL392089.1 ZBED6 ENSG00000279259
HOMER1 ENSG00000279993 ENSG00000270761 ENSG00000248275 NELL2 RPS2P51 ENSG00000264289 CAPN15 MRPL45 RAD1 NUDT16L1 ASPHD2 ITPRID2 PLPPR5 MIR3199-2 NCOA7 LOC105372969 ENSG00000235121 VSTM2B-DT PARP16 STX7 STX5 ENSG00000267147 ACTN4 MXRA7
PHF6 AJ003147.2 LINC01607 DYNC1I1 TMED6 RING1 GBP6 POU4F3 AC087752.4 ENSG00000224963 ENSG00000279082 LOC124903750 MROH8 JRK LINC01370 ATP6V1B1 SLC37A1 RNA5SP174 C2orf15 PACRG MIR4259 LINC01537 RPL7AP47 TIMM44 ENSG00000267261
ENSG00000251685 DOK1 LINC01254 BRINP3-DT DLX1 EPC2 KIF26A RAMP3 ENSG00000267287 UROS NOL4L DOT1L-AS1 LINC01960 AC080013.5 RPS26P31 MON2 MYCBP2-AS1 POLR3K AC011497.1 ENSG00000258967 CHRND ANKHD1 RIPK4 LOC400627 PIGK
PRPS1 RTN3 CYB561 MAU2 LOC400622 ENSG00000254727 TSTD3 SMIM14 PCDH7 PRSS27 DDX60 SIRT6 MTFP1 ATP6V0A1 IGHD4-23 WLS LINC02139 LINC01815 ENSG00000259900 ILDR2 ENSG00000219681 ENSG00000226074 SNX12 HYDIN CLEC4G
CDK3 SUSD6 CEBPD SMAD3 CST1 CCDC171 ENSG00000257390 ATP2C1 RNU6-745P RPP14 YTHDC1 MIR8073 CDK5RAP2 HS6ST3 YIPF3 BBIP1 PPEF1 STARD8 CYP2B6 TMEM223 ACOX2 EXOSC6 ALS2 AF064860.1 ENSG00000234282
HOXC-AS2 ENSG00000248538 HTR3A KCNQ1 CFDP1 ENSG00000242507 LOC100288637 NUBPL ALDOC ENSG00000252284 ENSG00000264845 AC009570.1 RCN2 NKAIN2 SMTN GPR155 ENAM CCDC57 AMER3 ETS1 MYPOP SYT17 AC006076.1 SLC4A11 KCNK17
TMPOP2 PKD1L1 IPO7 SIGLEC12 ENSG00000250385 SHCBP1 SH3PXD2B TEX26-AS2 ABCB10 BID JAKMIP2 ATP8B1-AS1 LRRIQ1 ACE2-DT RAB6B BBX ENSG00000223519 TBC1D3P6 LOC105373888 RMND1 TRIM14 MRPL52 BARD1 ENSG00000249378 SCGN
ATP6V0B IGLVI-70 LRRC15 KIF1B ARFGEF1-DT AC108751.4 ENSG00000250103 CHUK FBP1 SLC29A3 ENSG00000257221 EFNB3 MUS81 ENSG00000205464 EXOC3L1 SYT13 AL589765.4 AC016526.4 MYRIP AC084018.1 C11orf65 ENSG00000230731 KRTAP12-3 MIDN SERHL2
FOXL2 IGBP1 TACC1 TULP4 ENSG00000248996 ZFHX4 NR1H4 ENSG00000254099 HOXC4 SRPK2 TRMT112 POU6F2 DNAJC9 HOXB7 ENSG00000258531 CACNA2D1 ENSG00000256514 AHNAK ENSG00000267530 L3MBTL1 ENSG00000237249 ENSG00000281769 ATAD3A ENSG00000218261 ENSG00000259560
ZBTB6 SPG21 ID2-AS1 ENSG00000267475 AL008718.2 ENSG00000279742 THAP7 JMJD1C ENSG00000280916 UXT ATE1 EHHADH RSPH14 ACTL6B BAIAP2L1 RN7SL832P CCDC32 UBA2 MIR3181 GAS5 STARD7 NEFM RNF180 AC243585.2 ENSG00000260797
PRICKLE2-AS3 ENSG00000235333 ENSG00000255254 ENSG00000231643 GPD1L TMEM259 ZNF826P NEK8 TMEM52 MRPS25 FCSK BCLAF1 LDOC1 TEKT1 ZNF619 BAD AL138760.1 DPP10 DPPA2 LOC101928335 NPM3 CA2 USP49 GNB5 TMC7
RAB4A-AS1 YWHAH-AS1 UQCRH CEP152 HECA SFXN3 SREBF2 ELAC1 MT-TY PLA2G4F CHMP1B2P HCG27 RNF182 PBDC1 ENSG00000251186 LRP2 NTF4 VPS16 TMEM127 CD163L1 SBF1 AC025810.1 CLDN14-AS1 SNED1 PTPRK
DCK IGFL4 POLD2 RBM12B-DT ENSG00000253882 ENSG00000245526 LCORL BCL2A1 AGAP2 PKD1L2 ACP2 LUC7L MDC1 PDX1 CYP4A11 ENSG00000224324 ENSG00000226954 GLRB LYZ RCC2-AS1 TCP10L AC027277.2 DNAJC17 MBL1P STEAP1
LOC101927557 RNASE11 ARNT AC051619.8 ENSG00000214888 ENSG00000261227 RAB23 RASD1 MIR8077 RNF2 SPTLC2 ENSG00000257146 IYD CFAP58-DT TMCC1 BTBD9 AC008115.2 TM7SF3 NSG2 MIR3158-2 C4orf51 AC009487.1 RHCG H3C8 THSD1
LOC102724135 HECTD1 ENSG00000230457 AC011461.1 ENSG00000263326 ENSG00000282968 ZNF446 SP3 SLC16A6 ENSG00000279410 U95743.1 REPS2 CKM HINT3 ENSG00000266718 URB1 MIR4655 GPR108 AP003064.2 AP006748.1 PFPLP SLC35D4 ENSG00000249129 ENSG00000248521 EVI2A
KDF1 LOC643348 CALHM6 TMEM94 LHX2-AS1 C2CD5 C1R UBE2O LINC02982 AC116036.2 UBE2G2 AC003685.1 GPBP1 PDK3 AP005901.2 ENSG00000272205 PTGDR ENSG00000279827 TMEM183A JADE3 ARHGEF6 KYAT1 COL4A6 PDCD6 UCN2
RAET1E-AS1 PCDHA4 RPS13 ANXA2R LOC101929269 ATF7IP RRN3P1 CSF3R CRY1 IZUMO4 KIT PPIL1 SPAG9 GIPC1 CCND1 AC002480.4 MRPL37 CBLL1-AS1 AC005597.1 RBMS1 WDR83OS PEX11G ZDHHC3 LOC124905170 AC114401.1
PRDM8 ENSG00000218749 ZNF333 PKIA BRI3BP ZNF14 ENSG00000253415 HIKESHI VPS8 KCNJ8 LINC00863 AC012358.3 AC008438.2 PPP1R2B ISYNA1 TSNAX-DISC1 ENSG00000224476 ENSG00000226933 FAM219A LHFPL3 ARFGAP2 TRIR ENSG00000279035 ENSG00000233183 SNORD58B
MAN1B1 MIR4632 ZNF266 AC087623.1 SPARC SHISA3 SGF29 SNAP23 ENSG00000264589 ENSG00000270024 LPCAT4 ENSG00000237945 TEX56P SLC19A2 WWC3 NID2 MIR326 CFAP100 MRPL14 PRXL2A JUP PTGES3P4 ENSG00000219700 WHR1 AL359979.1
IRF2BP2 ZFYVE21 CENPB LSP1 UFD1 APOC4 GPR19 MAGEA12 ZDHHC2 FGF3 AC021549.1 CAMSAP3 WDR5 STIM1 ENSG00000230183 PIK3CA RCC2 RTBDN-AS1 CIB4 ENSG00000224916 ENSG00000255330 MRPS5 AC013549.3 ENSG00000230910 CHMP6
HES2 DDX17 YWHAH SOX1 ENSG00000270876 CRIM1-DT PAK4 SAMD4A TDRD7 YPEL5 RANBP10 MIR219A1 GDF1 RSKR DOCK10 ENSG00000266036 METRN CLEC2L ENSG00000256966 NDUFAB1 LINC00472 ATXN1 CACNG8 AC040169.3 MIMS1
MRPL42 NAV3 ACER2 MAPT-IT1 ENSG00000256167 SERINC1 KIAA1328 G3BP2 CCDC169-SOHLH2 AC027644.3 SNORD101 STEAP3-AS1 ZNF521 UBE2G1 APOBEC3B-AS1 AC096711.2 RGSL1 AC012676.3 HADHB LCA5L FAM161B BPNT1 ANP32B NOTUM RNF126
SCAI SESN3 TBK1 LOC101927825 NID1 DPAGT1 EEF1A1P23 MIR499B PYROXD2 DDIT4 ENSG00000270598 CFHR3 LINC01252 AC004257.1 H2BC27P ENSG00000228293 ENSG00000225585 ENSG00000279942 CDH17 ENSG00000235290 GGCX ENSG00000215380 AC005332.2 SNRPA1 NR1H2
ENSG00000253603 FOXB2 Z92544.2 CRYZL2P-SEC16B PFDN4 LINC00184 FAM99B NOL10 FRG1BP MAP4K1 FAS ENSG00000261130 ENSG00000253840 ENSG00000250848 AC147067.1 ENSG00000230796 ENSG00000277966 NPSR1-AS1 SYDE2 SCARNA2 LAYN UBE2E2 AC007923.1 LOC124901619 ZC3H10
SPACA6 CDH4-AS2 ENSG00000240875 NUDC KLF2-DT ADA ENSG00000279271 ENSG00000280257 KPNA7 LOC124902723 ATOSA FMC1-LUC7L2 CT75 ENSG00000188646 PHF20L1 LINC01258 ENSG00000250979 LINC00605 HPCAL1 TMEM184C PHACTR3 AL355483.1 GOLPH3 DEGS1 CSDC2
ENSG00000259477 ENSG00000230570 HOOK1 TET2 STAT1 KRT9 ENSG00000280138 ZNF324B ACADL AC024575.1 ENSG00000250692 SLFN11 IFITM5 HNRNPH3 LINC02098 SLFNL1 PRMT8 ZNF652-AS1 SNIP1 TIGD1 ATR PIGZ YBX3 ENSG00000227953 AMN1-AS1
RPL21P122 RNA5SP298 PCSK9 LOC100505774 AC009292.2 RPL4P4 ENSG00000253133 DDHD1 PSME2 ATXN3 ENSG00000232630 LZTR1 TRAJ50 RNF123 ENSG00000273025 OSBPL9 GUCA2B LSP1P1 PHACTR3-AS1 OR6B2 ENSG00000223741 CHAC1 PSMC3IP GPN3 LINC01508
AL589990.1 MAN2C1 SUCO LOC124903387 ZMYND8 RN7SL698P ENSG00000282975 ENSG00000237415 DEPDC1-AS1 PTCRA PLEKHB2 CFAP97 MUCL3 ITPA MIR4276 LINC02980 RPS2 TRAF1 FYCO1 GEMIN6 MIF SRP68 GYG2 MXD4 SNCAIP-AS3
XYLB CDC23 A2M PAQR6 ENSG00000216906 NFE2L3 TRPV6 FAM131B-AS2 RRM2P2 RNU6-1276P LOC780529 CFAP57 AP001496.2 MIR6080 FHIP1A RIF1 TBX4 ARFGAP3 ENSG00000248227 FAM234A PRAG1 ENSG00000279021 FER AC084116.1 TYW2
CRCP ETFB FAM167A RPL17P31 COL18A1-AS1 ENSG00000234219 SUPV3L1 USO1 ZNF160 ENSG00000177337 DPF1 LINC00454 ENSG00000258653 GATA6 SYTL4 KIF13A H3P41 RNVU1-26 ENSG00000223396 ENSG00000279128 LINC01554 LOC105371240 SLC25A5 CLCN6 SRPX
KLHL17 ENSG00000236750 ENSG00000230142 KDM3B PIRAT1 MYO3A EFCAB6 AC016586.1 SWSAP1 RNU6-1301P FAHD1 ENSG00000180610 ENSG00000270316 LOC124900179 TAC3 RPN1 SLC35B3 BMP1 ENOPH1 EGLN1 MCM3AP ENSG00000228218 DPEP1 SLC30A1 EEF1AKMT3
MELK NBEAL2 ABCB8 FBLL1 TMEM147 DUBR ADAMTS7P1 GTF2I ENSG00000227538 AURKC RYR3-DT PHF7 SCAF11 AC009097.4 MOCS3 SPTBN2 HEY1 TSPAN18 CLDN12 MIR4294 LOC124902769 RNA5SP283 SGSM3 ACTB CYP2C8
JPH2 SCUBE1-AS2 ARMC10 ZNF311 MIR3190 RPS15A LINC02179 RPL13AP26 ITGA7 LINC02766 LINC00926 FCF1 BARX1 ENSG00000254949 CSF2RA AKR1B15 FBXW2 GRK1 ENSG00000259346 PTENP1 CLCN2 GPKOW AMD1 FBXW8 EHBP1-AS1
IRX5 ENSG00000270993 FKBP1A SMOC1 AC079313.2 LOC105372155 DUSP9 HDAC4 AMOTL2 ZNF48 PCDHGB7 ENO2 AL390294.1 AP1S2 HSD3B2 AC024651.2 IL1R2 PVR SNX6 CYB561D1 PRKAR1B-AS2 PRKDC SH3BGRL3 ADAT1 CPNE2
NFKBIA ARL2-SNX15 ENSG00000235734 ACSL5 PTOV1 MIR7153 MIR1180 IGSF3 PHF24 POFUT3 RPL14 SLC67A2 PRKAB1-AS1 AC005757.1 SLC34A2 ARHGEF28 UBQLN1 ENSG00000213453 ANAPC15 TTC39A-AS1 USP25 FBXW5 AC130895.1 NOP9 WARS2-AS1
ENSG00000261029 NCAPG ENSG00000283179 METTL24 PDZRN4 ENSG00000200084 CHCHD3 LINC02542 PPP1R1B HAUS5-DT C8orf34-AS1 AL360181.2 SHE EZH2 FST GTF2A1-AS1 SACK1D FBLN7 TRMT10C COPS2 TEN1-CDK3 ARHGAP42-AS1 CCDC162P ENSG00000219891 GJB6
ZNF593 NCK1-DT ADIG HAPLN4 HRC ENSG00000276919 AC116351.2 NT5DC2 TRIM37 AL359764.1 EMC6 ENSG00000255073 DCLK2 SMIM10L1 SAMMSON POTEF LOC105374088 KCNE2 ENSG00000258253 ENSG00000267570 CCDC180 CLTA ATG10 ENSG00000267591 LINC01133
MT-TI MGLL BAK1 RFNG CLUL1 ANO3 ABCD3 DUSP14 MSH3 COMMD3-BMI1 C4BPA FUCA1 LUZP1 STIL VARS2 ARHGAP19 CCNB2 FAM149B1P1 RN7SKP194 FKTN-AS1 TAF6 ENSG00000255734 KLHL25 NEDD8 ENSG00000275997
ESYT2 CABP7 PHF2 SLC6A12 SNORD46 LOC403312 HMGCS2 FAM177B PNMA5 RELA ENSG00000271180 DYRK2 AC015908.4 ENSG00000256779 TMEM242 LY6G6D CFAP77 GOLGA7B PRTN3 ESPN MIR548H3 RPL35AP17 HIP1R ENSG00000176510 AL445288.1
UPF2 CDK12 MIR4696 ENSG00000260992 TCEAL9 MPC1L AC106037.3 MAP4K1-AS1 LINC01011 FTMT ENSG00000219274 DBF4 BBOF1 ENSG00000256159 CLN3 THUMPD1 CIAO3 ERN2 ENSG00000271150 MIR125A AC005324.5 CENPC ENSG00000263788 MRAS RN7SL36P
TTLL11 SLC67A1-AS ENSG00000260475 RNU6-841P TGIF2-RAB5IF ENSG00000226427 NR1I2 CBFB ENSG00000256343 PPT2 SLC25A2 KMT5B MIR200C ENSG00000234043 ENSG00000226987 RNF170 MIR378D2HG C17orf75 MX1 AP1M2 NUP42 RPL8 ENSG00000279925 LOC645967 YPEL4
MIR1-1HG CEACAM16-AS1 ZNF638 UBN1 TMEM97P1 TMEM160 ENSG00000283143 JPH4 WNT7B NHSL3 SYNCRIPP1 TERB1 CROCCP2 LOC101929130 SNORD82 ARHGAP31 COG5 SMIM36 ENSG00000165121 CABP2 PRCC ENSG00000275674 OSBPL1A AC109309.1 CATSPERD
TNKS2 MINAR1 CENPS-CORT AC109449.1 LINC01116 VCAN-AS1 ZNF225 AL031280.1 FCRL3 ENSG00000249262 HAP1 SCNN1G KPNB1 KLHL35 AC092941.2 HPS5 CCBE1 ENSG00000227589 AP3B2 LINC00355 DPY19L3 ENSG00000151067 RN7SL521P PARG ENSG00000277511
F10 CNBP LINC02325 NDUFA11 ENSG00000250391 ACADVL ABO SLC50A1 PSG9 LIF AC003102.1 HNMT VPS18 AC015726.1 NDUFA8 RACGAP1 RLN1 HTT-AS TDH-AS1 PCDH10-DT PSD4 NPFFR1 SPAG7 ENSG00000225870 TMEM140
LINC01694 PRMT5-DT RNU6-304P ENSG00000225760 CXXC4-AS1 TRIM33 NCOA7-AS1 TMPRSS13 ENSG00000279608 ATP2A1-AS1 MYC SS18L2 PAX3 COL16A1 STOML2 GGA2 FAM237A PGAM5 ENSG00000265907 ENSG00000223813 ENSG00000255432 CFTR ENTR1 AJAP1 TRARG1
AP001189.5 ENSG00000242736 TBC1D24 LINC02361 GFOD1 ENSG00000277142 BUB3 AC022511.1 TCEA3 FOXC1 CILK1 SYT14 ENSG00000259695 RPL31P25 AC011676.4 DNAI7 ZNF850-DT ENSG00000248537 ENSG00000267162 PEAK3 HNF1A-AS1 HERC6 G3BP1 NFAM1 SNX7
ECEL1P2 ENSG00000244619 MOSPD3 ZNF709 REEP2 MIEF1 HSPA1A FBXO11 FAM50A SNORA26 TOM1 COX16 NEUROG3 TRIM2 RNF227 DCUN1D5 IREB2 CTSF B9D2 PEG3 ALG8 PSMG4 ZNF714 ENSG00000228903 MT-ND1
YTHDF1 LNCEGFL7OS LOC101928093 CYP2A7 METTL1 SSB ADGRG3 ENSG00000215067 NTF3 OR10X1 PTPDC1 AZGP1 LINC02749 CUTA ZNF19 AC126175.2 PKMP3 ZFTA TMEM209 ENSG00000224157 ENSG00000166104 SLC35G5 ZSCAN5B SOX2 PLEKHM1
AC021678.2 MAP3K6 ARHGEF33 TOE1 ICAM5 ZFR UFM1 TUT7 KRT78 ALDH1L1-AS1 IGLV2-8 ENSG00000172971 SPATA31J1 RPL7P50 AC104461.1 MAP3K13 ATP6V0E2-AS1 IGHG1 SH3GL1P1 RBM45 BORA CEACAM20 ENSG00000278013 GASK1A PARGP1
AC015802.1 CAD MAX ROCK1 ZNHIT6 USP36 MAMLD1 ENSG00000263020 SNAPC4 ATP6V0A4 PCBP1 COLGALT1 SNORA80D COMMD9 NDUFAF5 SAXO1 ATP1A1-AS1 FAM131A SCAMP1-AS1 EGFL7 TIAM2 AC005920.4 MPPED1 WDR17 ENSG00000229237
RNU6-993P MRPS12 TPRN MMP28 GALNT13 RUSC1-AS1 GPR25 AL138918.1 MKLN1 HROB PRMT2 SYN3 FTH1P10 CEND1 INPP5B ETS2 JUN ATP5F1E MAN2A1 AC073896.4 HCG15 PARK7 PIGG SLC19A3 FOXD1
AC007881.2 ENSG00000223669 SLC7A4 ENSG00000233766 AP000919.4 UFSP2 ITGB1BP1 VAPA RPS3AP46 SPRYD4 AC016877.3 KCTD18 RNU6-859P ZP1 PPP1R3A DNAJB2 SMIM10L2B ENSG00000258759 LNCTAM34A TFB2MP1 KCNG4 AC109462.3 TMEM181 ZNF860 CIT
EIF2B3 AC092687.1 PHKG2 NUAK1 AC108102.1 ENSG00000248215 ZNF771 RPAP1 SNORD1B ZNF699 GPC3 MAP6 AL355303.1 C12orf56 EDA OXCT2P1 DIP2C ANKRD19P IRF2BPL SNHG10 MANEAL AP001267.1 EZR FHAD1 GFRA3
ERICH6B TNC SMAD5 RND2 PHPT1 AC090398.1 RN7SL635P ABCC5 MEPCE WNK2 ELF2 CST13P AC007993.2 ATXN7 MIR6715A SAMD11 ATL2 PRDX3 AL158832.1 ENSG00000271727 AC104457.2 MIR135A1 AFAP1L1 PRR36 MIR4422
MIRLET7IHG ENSG00000260944 OTUB2 PCNX2 ACAT2 RNA5SP146 ENSG00000230338 MIR137HG LINC02069 DCAF17 LINC01686 CREBRF FAM222B CYP27B1 ENO4 TUBA3D ENSG00000231881 PEX7 E2F2 HRH1 ASB2 LINC00301 LRRC31 IGLV5-45 EBAG9
AC008735.1 DNHD1 ZDHHC21 TFRC IK MIR7845 ENSG00000250344 SMPD4 PDZD9 GRINA PGPEP1 PUF60 BAZ1A KPNA3 ENSG00000239408 BMP2K-DT LZTS3 FGFBP2 SLC47A1 IGF2-AS SLC24A3 AC008406.3 RER1 GRB14 ENSG00000259630
ARHGAP1 ENSG00000280363 LOC100419293 PRLHR MMEL1 ARID1B NUP214 CACNG1 WNT8B KLK10 PIP4K2B CGRRF1 LOC124906892 ENSG00000283529 LINC01227 SBDSP1 ENSG00000259579 TAF15 PPP1R13B-DT ENSG00000269737 ENSG00000259827 ENSG00000277227 AC015871.4 AC018638.6 VXN
AC027243.2 LINC00303 ACSL6-AS1 LINC00391 FGF4 CAPZB PPP1R1C S1PR2 ENSG00000236939 SMIM9 ZNF471 SMIM29 RNU6-1231P MIR3659 TSEN2 LOC124905013 ENSG00000220734 KIF18B TCP11L1 CEP70 FGF5 HIRA AC092675.2 VWC2 SDCBP
SORBS2 ENSG00000241411 CSRNP3 AK8 CTDSP1 H2AJ AP003419.2 LRCH3 ENSG00000232265 SLC38A4 GTPBP4 NACA4P AC009120.2 SPATA6L HCG4P8 EFEMP2 SIGLEC16 FGD6 TENT2 TMED5 KANK1 TBC1D2B RFK CABCOCO1 ENSG00000280211
ENSG00000260774 ITLN1 ENSG00000277119 CSPP1 AC005544.2 PXDC1 PLAG1 SYNE3-AS1 PDGFRA AL096814.1 PHLPP1 ENSG00000256646 KRT8P28 MYO1C ENSG00000267640 STARD4-AS1 ENTREP2 AC138811.1 ENSG00000249012 ENSG00000133808 PRDX1 ENSG00000263917 AC245164.1 LOC105370645 SPACA1
VASH2 RBM19 IGF1R LINC01844 GRIA2 LILRA2 LOC105373496 SCAND3-AS1 LINC02210 COQ10A PLCD1 LXN ENSG00000245468 RABGAP1 ENSG00000248015 CYB5D2 RPL23AP77 ENSG00000227755 SMURF2 RNA5SP334 ZBTB42 RC3H1 CSTF3-DT COPG2 PCDHGA3
AC087280.2 RBM39 KIFBP CCNP NAGPA ENSG00000270252 SYT8 NRG2 EML2 ENSG00000236099 VPS33B-DT FEM1A CD302 ENSG00000267678 AP3M2 ENSG00000197912 MIR101-2 AL035420.3 FAIM ENSG00000279591 GADD45B SIGLEC6 YAP1P1 ENSG00000250299 ENSG00000249257
RNF168 ELP4 FBXL12 ENSG00000215512 LINC00272 ENSG00000257935 AC023389.1 WDR19 ENSG00000245281 SNHG16 STAP1 CIRBP SCN2A LINC02168 RNA5SP477 ENSG00000257155 ENSG00000241043 MIR760 NPDC1 AP000347.2 ENSG00000233902 MEF2A AL663074.1 ENSG00000258655 AL132655.3
AL078612.1 LPGAT1 KAT6A CD53 ZNF564 NR2E1 DYNC1LI1 RABEP1 ENSG00000275634 DOP1B ZNF629 MYO18A CCNO-DT GKAP1 RPS2P35 GOLGA5 BICD1 MCOLN3 PNP AC044849.1 ZWILCH ANXA9 LINC02518 KLRG2 ITPRIPL2
DBF4B SNRPD3 ARL8A ENSG00000273796 GCAWKR MGAT1 PPM1M AC006449.6 ENSG00000218676 PGAM1P5 CENPF AC010487.3 SLC66A2 ENSG00000267533 GIT1 ZNF207 CARD9 TRRAP TMEM271 FAM156A NUCB1-AS1 FAM89A ASXL3 PSMC6 ENSG00000248278
LOC100419812 ENSG00000204003 FGF19 MIR3065 CYP4F3 ENSG00000254670 HDAC11 FRS3 APOA1 KCTD10 MIR6515 ENSG00000250651 LOC124904478 U62317.2 CITED4 MIR4499 MFSD1 SEC31A MEAF6 PON2 ORAI1 SFTPD CHRD RNF214 GSTZ1
FASTKD3 EIF4G2 ENSG00000217805 MYH14 EDIL3 TRIM52 RBAKDN TRAPPC2B GLUD1P3 AC021491.1 KCNT2 CAMK2N1 ENSG00000167807 CETN3-AS1 NDUFB9 SLC25A43 LINC02610 AC003991.1 ANKRD40CL FBXL20 TTLL10-AS1 LARGE2 ZNF316 ARIH2 MED9
UNCX ASB8 LOC101928924 LOC101928525 ENSG00000259687 LINC00942 SLC30A3 MARCHF11 RFC3 GALNT11 HSPA7 ENSG00000258101 ENSG00000283251 ZNF681 AC008280.3 ST20 SYT4 RN7SKP283 USP8 CFL2 UBOX5 POLR3F RARS2 GLYAT LINC00114
ENSG00000236869 AP3S2 MIR4637 ZNF708 CRTC2 RNA5-8SP5 ZNF546 ENSG00000268267 DMAP1 THEMIS2 FOXM1 CACNA1G-AS1 MEOX1 MT-TH ZMYM3 RORC ERCC4 VSTM5 PLP2 EHMT2-AS1 ZNF18 LINC00324 DNPEP-AS1 LSS LINC03025
JMJD7 PARP6 MINDY2 RNY4P27 FIG4 ENSG00000249189 MIR199A1 GALNT12 CYP2B7P AL049840.4 SFXN2 RAB3IP-DT ANKRD17 PRR23B MAPK7 MCM8 MRPS24 RNA5SP85 PERP AC083843.2 BMP2K DPM3 C17orf100 AL096828.3 AC092155.1
ENSG00000271340 NFRKB AC015660.2 GVQW3 CALB2 ZNF285 AC103952.1 DCAF6 EPDR1 ENSG00000254887 AC091180.3 AL354696.1 AL163953.1 KDM7A LY6S-AS1 ENSG00000252787 MYPN LINC00484 SSTR5 ABCA6 CETN2 CDH2 ITGAV MIR4729 INSIG1
AC125611.3 HSP90B1 LPIN3 JTB-DT ENSG00000280233 AC068014.1 HOXB4 B3GNT5 ZBED1 CYP3A4 ENSG00000271474 ZNF823 ENSG00000244561 P2RX7 TTC9B RNU6-431P LY75-CD302 KCNK16 FIBCD1 CIB3 CDH5 ZNF148 ACSS1 ACOT4 MERTK
ENSG00000232115 ANKRD62 IFNL4 TSPAN14 DNAJB14 SLC6A6 LINC02809 PRRC2B ITGB2 CGGBP1 SCAANT1 RNU6-2 ATP7B CHD2 NRGN SLC16A3 EFNA2 ANTXR2 TANAR MIR6069 MEGF11 SLC35B4 PLA2G2A TRMT6 CXorf49C
AL080276.2 IGFBP6 LLPH-DT AC005837.4 CYKILR AC013356.4 PGLYRP1 ENSG00000280262 RRAS RNF187 ENSG00000259356 ENSG00000277466 TCP11L2 ENSG00000235438 GABRB2 PTCH1 IRAK2 RPL35P10 SMU1 SH3GLB2 TRIM6-TRIM34 ENSG00000256128 LINC03078 RANGRF HEBP2
ENSG00000230997 CLCNKB ENSG00000237361 LINC03126 BSDC1 SLC25A26 C11orf98 MPP3 EPO LINC02688 LOC124902108 LINC00846 ZNF256 ZNF264 GCHFR WDR45 CYB5A ENSG00000258704 KCTD15 MRPS27 AL590644.1 MTR PRKD1 ENSG00000258959 ARTN
ARHGAP12 IGSF23 SCIRT DORIP1 ENSG00000249738 TPRG1L LIF-AS1 ENSG00000230952 AK1 DEFB132 AFF1 ABI2 IGFL1P2 TOMM7 ENSG00000255441 SDCBP2 RNF157 ENSG00000226886 ENSG00000225401 RP1 ACBD4 LEF1 PCM1 C1orf54 ELMO2
SCIMP MYO3B-AS1 MYDGF KIRREL3-AS3 SRRM2-AS1 ENSG00000226054 MRPL20 SPATS2 SH3PXD2A-AS1 RN7SL750P AMIGO2 GOLPH3L RNVU1-24 SNAPC1 ZNF665 KIF21A ENSG00000261226 STIMATE RNA5SP243 COG8 CTRB2 CLUH RRP15 C19orf48P LINC00958
CTAGE14P AC010761.4 DCLRE1C ANKRD54 ZBTB40 COL6A1 LINC01162 ENSG00000271784 CFAP184-OT1 AC010325.2 RPL37AP9 ITPKA MAP4K3 PNN SEPTIN4 OXT LINC01117 SPATA17 IL32 LOC101927253 RPS2P10 IDH3A ENSG00000228265 TRIM29 SYCP2
ENSG00000258186 AL162386.2 ENSG00000231770 RMDN1 TRBV30 RBBP4 ENSG00000260420 CASP6 ARPC1B APRT RNU6-1055P TOPBP1 KIAA0319L ATG4D ARG2 C8orf33 ENSG00000261522 ENSG00000261606 NIFK-AS1 AC025465.3 TM4SF19 STRAP MIR3972 RPGR ENSG00000225521
NEURL3 TMEM210 ENSG00000236751 ZMYM1 RNU6-1215P MRPS9-AS1 NAV2-AS3 DGLUCY CGREF1 LINC02642 RGS1 GFY ENSG00000236200 HMGN3 ATF6B INHBE TULP1 FOSL2 ZBTB20-AS3 ENSG00000227454 ZNF574 D2HGDH LINC02681 FNDC1 AL390816.2
URGCP RNU6-1333P ISLR2 PLXNA2 WNK3 CASP10 ENSG00000247199 AL513320.1 TCEA1 CEL LINC00229 AP001062.2 KLF10 PRICKLE3 LINC01511 MIR5188 ENSG00000235120 ENSG00000275645 CWF19L2 PIWIL4-AS1 CBY1 ARHGEF5 MOCS1 AC009087.1 ENSG00000259349
ZNF512B LINC01909 ENSG00000236017 ENSG00000218180 FGF14 ENSG00000259788 ENSG00000267340 LCNL1 STARD9 HOPX KRT19 INHBA-AS1 DCLRE1A RAB37 HEXD NOS1AP AC090912.1 CEP85 DDX43P3 EPHA5-AS1 AC023790.2 LOC442497 LINC00658 TTLL9 ERCC2
AL136141.1 ZNF296 CXCR4 CD81 ZC3H12C AKAP10 XKRX ENSG00000236018 C5 CCDC24 LINC00513 GATD3 TLCD4-RWDD3 ZDHHC14 TNFSF11 ARHGAP42 EXOSC7 NPAT SEC24B CCDC144CP LNX1-AS2 AKR1C3 AC078852.1 ENSG00000267312 TLN2
DUOXA2 MYCN CSMD3 LAMTOR4 CD244 AC006115.1 ZNF511-PRAP1 SIGLEC11 RALGAPA2 LOC105374524 SMOC2 ENSG00000242953 MIR1237 ARL14EP MIR1238 RPSAP71 BCAN CAPZA2 PGAP3 CBFA2T2 HOXA10 ZNF541 H1-1 HOATZ RPL34P18
ENSG00000279672 PRDM8-AS1 TRABD2B NGEF EPHX2 AP5S1 ENSG00000267121 ENSG00000247844 COMMD8 CNPPD1 PRSS47P GATAD2A CGB1 RNA5SP158 ADAMTS7P4 GIPC3 PLEKHH1 ZFP28 KRTAP5-5 RN7SL209P MIR3665 UBE2DNL ENSG00000255663 UGT1A3 BPI
TMEM131 COPG1 MIR4795 MFAP1 PAK5 AL031587.3 SYTL1 WASH2P CIBAR1 GCA PARS2 AL136115.2 GRB10 WWC1 ENSG00000237601 PHF21B ALG10 ENSG00000225975 ENSG00000224063 CRX GDI2 SLC45A1 KIF18A SCG2 GAR1-DT
C7orf25 DDX19A-DT UBL7 LINC01115 SLC39A13-AS1 CD19 NSMCE3 APBB1 AL021707.7 LINC01399 LOC400026 ENSG00000275038 KLHL30 DNM2 ENSG00000264431 ZNG1B LINC01781 ENSG00000234518 TRAF5 RGL4 BRD9 MIR647 LINC01101 PDE7B-AS1 NKD1
